Organism: Macaca mulatta
Source: Gene Ontology annotations
Aspect: biological process
Evidence codes: IEA electronic annotation

Genes annotated directly (2):
- PKP3 (plakophilin 3): involved in, IEA
- HPSE (heparanase): involved in, IEA

Further genes annotated to more specific terms (8):
CDH3, FERMT1, FOXN1, NUMA1, TGFB2, TNF, TRADD, WNT5A

GO term: regulation of hair follicle development
Any process that modulates the frequency, rate or extent of hair follicle development.
Identifier: GO:0051797
Parent terms: is a regulation of hair cycle; is a regulation of multicellular organismal development
Regulates: regulates hair follicle development
Child terms with annotated genes: positive regulation of hair follicle development (7); negative regulation of hair follicle development (2)
